negative regulation of vascular associated smooth muscle cell apoptotic process
Gallus gallus, Gene Ontology annotations

Any process that stops, prevents or reduces the frequency, rate or extent of vascular associated smooth muscle cell apoptotic process.

Identifier: GO:1905460
Synonyms: down regulation of vascular associated smooth muscle cell apoptotic process; down regulation of vascular smooth muscle cell apoptotic process; down regulation of VSMC apoptotic process; down-regulation of vascular associated smooth muscle cell apoptotic process; down-regulation of vascular smooth muscle cell apoptotic process; down-regulation of VSMC apoptotic process
Parent terms: is a negative regulation of smooth muscle cell apoptotic process; is a regulation of vascular associated smooth muscle cell apoptotic process
Regulates: negatively regulates vascular associated smooth muscle cell apoptotic process
Aspect: biological process
Evidence codes: IEA electronic annotation

Genes annotated directly (2):
- DNMT1 (DNA methyltransferase 1): involved in, IEA
- IGF1 (insulin like growth factor 1): involved in, IEA
